Thymus-innate lymphoid cell
Homo sapiens, Harmonizome dataset Tabula Sapiens Gene-Cell Associations

innate lymphoid cell from thymus associated with CL_0001065 (Tabula Sapiens)

Set type: cell type
Association: gene-cell type associations by differential expression of gene across cell types
Measurement: gene expression by RNA-seq

Genes (100):
SOCS1 SFMBT1 AP3M2 ZNF101 BTG1 CXCR4 INSL3 CD48 ACAP1 TCF7 SDR42E2 RPS27 RPS29 FXYD7 IKZF1 JAK3 ZNF331 STK4 ZFP36L2 RCAN3 SLC26A5 CYTIP PPP2R5C BCL11B PIK3IP1
CCR7 RAPGEF6 ITPKB KCNK12 HELB ICAM3 CCND3 PTGER4 METTL4 CDC42SE2 ATM ATXN7 ASTE1 HERC5 CYSLTR1 SEMA4D CH25H YPEL5 STK17A DNAJB7 RPS21 ATG9B SFI1 RPL21 TNFAIP8
CDK5R1 RPL23A GCNT4 AREG MECP2 CDKN1B RHOH RPL37 EPB41 ETS1 CD226 IL2RG LRCH4 TMEM229B ARHGAP15 GPR183 RAC2 ZNF250 SPATA32 SCML4 ARL4C MYLIP TBCC CD27 SP110
RHOF IKZF3 PIP4K2A RPL30 RPL22 SLAMF6 RPL39 OR2A25 LCK CD40LG ANKRD49 FXYD5 RPL38 TRABD2A JADE2 RPL27A BTN3A2 ANKRD44 ERCC5 DGKA TESPA1 AGAP2 RPS25 CLEC2D SYNRG
